Organism: Xenopus laevis
Source: Alliance of Genome Resources disease annotations
Evidence codes: IEA electronic annotation

Associated genes (2):
- sgce.S (sarcoglycan epsilon S homeolog): implicated via orthology, IEA based on SGCE (Hsa)
- sgce.L (sarcoglycan epsilon L homeolog): implicated via orthology, IEA based on SGCE (Hsa)

Disease: myoclonic dystonia 11
A myoclonic dystonia that is characterized by myoclonic jerks affecting mostly proximal muscles, and has material basis in autosomal dominant inheritance of heterozygous mutation in the epsilon-sarcoglycan gene (SGCE) on chromosome 7q21.
Identifier: DOID:0090034
Synonyms: dystonia 11; DYT11; SGCE-related condition; SGCE-RELATED DISORDERS
Parent terms: is a autosomal dominant disease; is a myoclonic dystonia
